LHFP
Homo sapiens, miEAA, NPInter mature

microRNAs (43):
- hsa-miR-367-3p
- hsa-miR-92b-3p
- hsa-miR-766-3p
- hsa-miR-526b-3p
- hsa-miR-548m
- hsa-miR-1260b
- hsa-miR-150-3p
- hsa-miR-200a-3p
- hsa-miR-539-5p
- hsa-miR-448
- hsa-miR-298
- hsa-miR-137-3p
- hsa-miR-20a-3p
- hsa-miR-618
- hsa-miR-4279
- hsa-miR-3163
- hsa-miR-544a
- hsa-miR-346
- hsa-miR-2052
- hsa-miR-32-3p
- hsa-miR-519d-3p
- hsa-miR-3190-5p
- hsa-miR-181a-2-3p
- hsa-miR-3165
- hsa-miR-92a-1-5p
- hsa-miR-25-3p
- hsa-miR-632
- hsa-miR-154-3p
- hsa-miR-1279
- hsa-miR-3159
- hsa-miR-153-3p
- hsa-miR-1260a
- hsa-miR-363-3p
- hsa-miR-875-3p
- hsa-miR-1299
- hsa-miR-487a-3p
- hsa-miR-524-3p
- hsa-miR-490-3p
- hsa-miR-520d-3p
- hsa-miR-141-3p
- hsa-miR-1224-3p
- hsa-miR-4288
- hsa-miR-606
